# Glc2Man9GlcNAc2 oligosaccharide glucosidase activity

Organism: Homo sapiens
Source: Gene Ontology annotations
Aspect: molecular function
Evidence codes: IDA direct assay; IEA electronic annotation

Catalysis of the reaction: Glc(2)Man(9)GlcNAc(2)-[protein] + H2O = GlcMan(9)GlcNAc(2)-[protein] + beta-D-glucopyranose.

Genes annotated directly (1):
- GANAB (glucosidase II alpha subunit): enables, IDA PMID:10929008; IEA

Identifier: GO:0106407
Parent terms: is a alpha-glucosidase activity
